Organism: Homo sapiens
Source: Gene Ontology annotations
Aspect: molecular function
Evidence codes: IDA direct assay; IMP mutant phenotype

Genes annotated directly (3):
- GLRX3 (glutaredoxin 3): enables, IDA PMID:32429669
- GLRX5 (glutaredoxin 5): enables, IMP PMID:20364084
- ISCU: enables, IDA PMID:38627381

GO term: iron-sulfur cluster chaperone activity
Binding to an iron-sulfur cluster and delivering it to an acceptor molecule.
Identifier: GO:0140132
Synonyms: iron-sulfur cluster carrier activity
Parent terms: is a metallochaperone activity
